Compounds and their targets, DrugCentral
Organism: Morganella morganii

tazobactam: Beta-lactamase (ampC; pIC50 6.72; enzyme)
